Organism: Homo sapiens
Source: ChEA3 tissue library, lymphatic
Content: genes co-expressed with the factor in samples of this tissue

Co-expressed genes (300):
ARPP21, CHRNA3, TFDP2, OPALIN, TSHR, EI24P2, CD8B2, TCF12, GPRASP3P1, RPL7P45, BCL11B, TRAJ11, PITPNM2, DNTT, OR10T1P, CD1A, UGT3A2, RAD23BP1, MAP1A, RP11-114N19.5, MTCO2P1, TRBV15, CEP128, TRBV5-7, NMNAT1P1,
ELOVL4, VWC2L, SCAI, TRBV3-2, ABCF2P2, AOX3P, MCHR1, TENM1, RPL17P3, TRBC2, LEF1, TRAJ51, GAPDHP37, CAMK4, TRAJ38, PLCL1, H2AC8, TRAJ40, SH3GL3, TRBV4-3, TRAJ13, PRSS59P, H2AC14, H2BC7, RP11-666F17.2,
IGHVIII-44, OR10K2, OR10T2, SH2D7, AC007253.1, TRBV6-7, CD1E, SRY, H2AC20, BHLHE23, RAG2, TRBV1, IGHVIII-38-1, PXYLP1, TBC1D19, IGHV3-19, AC006994.1, CALN1, IKZF2, USP32P3, H2AC16, MED13L, LDLRAD4, TRBV12-3, H2BC12L,
AL109927.1, PTCRA, CD1B, GAL3ST4, CHD1, SLC7A3, HNRNPA3P11, TRBV8-2, H2BC13, MTA3, NEIL3, TRBV5-6, DRP2, THEMIS, E2F2, H2BC4, PCSK5, H3C10, TRBV12-5, EPHB6, ARL5C, CDK6, SNRPFP2, TRBV12-4, IGHV3-37,
PTP4A2, H2BC17, MDM4, GRAP2, TRBV5-5, CCR9, H2BC9, RP11-723O4.6, TRBV30, H2AC19, TRAV26-2, TRAJ14, H4C11, H2BC5, H2BC6, TRAV41, TRAJ45, HSPA8P3, H3C2, TERT, RP11-17E4.1, SNRPGP18, TRBV9, CD8B, MKI67,
NLGN4X, TRAV40, RPL35AP18, MSI2, TRBV6-2, ABCG4, ANAPC1P1, SOX4, GSE1, TRBV4-2, TRBV13, H2BC14, H2BC27P, CD3G, TRAJ7, RAG1, IGHVII-43-1D, ITPR2, YBX1P3, TRBJ1-5, TRBV20-1, H4C14, TRAJ20, FBXL12, H2AC13,
LDHAP2, RP11-311H10.7, TCF7, MOB1B, GULOP, H3C7, TTK, RP11-524C21.1, H3C3, H4C1, RP11-764I5.1, H1-4, EDEM1, NPY, ZNF280D, ZNF496, PAFAH2, PPP1R1C, RP11-126O22.8, H2BC3, SMPD3, RP1-34B20.21, AC074375.1, TRBV8-1, RNASEH2B,
FAM106A, RP3-509L4.3, KRT17P1, CCDC171, H4C4, H3C8, GJB6, H1-2, TRAJ6, TRAJ28, RP11-127H13.1, H2BC10, ASPM, ADGRB2, ARID2, MAL, SLC9C1, AE000661.36, TNRC6C, TRBV6-6, TRAJ5, PELI2, TRBV4-1, AC006042.8, H2AC15,
TRAJ31, UHRF1, TRBV7-4, CEP85L, RP11-536C10.3, H3C11, LETM1, GFI1, TRBV26, HSPA8P20, RP1-125I3.4, H3C4, IGHV3-42, RP11-31H5.1, TRAJ22, TRAJ1, H2AC17, NUCB2, GS1-111G14.1, HDAC7, TRBV7-7, H2AC11, H4C6, TRBV6-5, ATP6V1G1P6,
AB019438.66, IGHV1-14, RP11-670E13.3, H2BC26, ABT1P1, MTND5P15, TRBV12-2, H4C8, NSD2, CYP2U1, TRBV23-1, TRAJ26, KCNA3, H1-5, H2BC15, TRAV37, SSTR3, KCNA2, SETP9, GCNT4, NAT14, RP11-814E24.1, PTAR1, H1-3, CEP70,
ADORA2A, MPHOSPH9, IGHVIII-25-1, IRS1, CIB2, GLCCI1, KCNG3, HIPK1, MORF4L1P5, MYB, SLC7A6, H2AC6, RP11-241J12.1, PPATP2, SUMO2P14, TRBV6-1, PLXDC1, DUTP2, RP11-1252D15.1, PGBD4P1, RP11-151M7.1, H2AC12, PAXIP1, RP11-402K9.1, CCR12P,
HIGD1AP18, CUX1, ACVR2B, RP11-123C21.3, TRAJ33, SLAIN1, H2BC12, H2BC8, TRBV5-4, TRBV29-1, PI4KA, IGHVII-40-1, TRAJ49, KRT18P29, UBE2V2P2, TRAV32, VDAC1P13, ABCD3, TRAJ34, LAIR1, DGKA, TRBV10-3, RP11-310A13.2, RP11-124L9.1, TRBV7-8

Transcription factor: SATB1 (SATB homeobox 1)
